Organism: Schizosaccharomyces pombe
Source: PomBase single-locus phenotype annotations

Genes whose perturbation gives this phenotype (1):
- vps1 (dynamin family protein Vps1): vps1delta (deletion, microscopy) PMID:18088324

Phenotype: normal peroxisome size
A physical cellular phenotype observed in the vegetative growth phase of the life cycle in which peroxisome size is normal (i.e. indistinguishable from wild type).
Identifier: FYPO:0003531
Synonyms: normal peroxisome size during vegetative growth
Parent terms: is a normal subcellular component during vegetative growth
